GO term: response to jasmonic acid
Species: Arabidopsis thaliana
Database: Gene Ontology annotations
Description: Any process that results in a change in state or activity of a cell or an organism (in terms of movement, secretion, enzyme production, gene expression, etc.) as a result of a jasmonic acid stimulus.
Identifier: GO:0009753
Synonyms: response to jasmonic acid stimulus
Parent terms: is a response to hormone; is a response to fatty acid
Child terms with annotated genes: response to jasmonic acid stimulus involved in jasmonic acid and ethylene-dependent systemic resistance (4); cellular response to jasmonic acid stimulus (97)
Aspect: biological process
Evidence codes: IBA biological aspect of ancestor; IDA direct assay; IEA electronic annotation; IEP expression pattern; IGI genetic interaction; IMP mutant phenotype; TAS traceable author statement

Genes annotated directly (165):
- AT1G31670: involved in, IEP PMID:24179095
- AT5G42190: involved in, IMP PMID:17637677
- AT2G28400 (senescence regulator (Protein of unknown function, DUF584)): involved in, IEP PMID:20238146
- ATAF2: acts upstream of or within, IEP PMID:16115070
- AT1G65486 (uncharacterized protein): involved in, IEP PMID:31001913
- AT5G56980: involved in, IEP PMID:17215350
- AT5G08760: involved in, IEP PMID:31001913
- GAMMA-VPE: involved in, IEP PMID:10417725
- AT3G51450: involved in, IEP PMID:19121120; IEA
- AT3G53600: involved in, IEP PMID:17786451
- SK19: involved in, IMP PMID:17637677
- ChiC: acts upstream of or within, IEP PMID:21390509
- MEO: involved in, IMP PMID:17637677
- SK5: involved in, IMP PMID:17637677
- LOX2: acts upstream of or within, IEP PMID:15860010; IEP PMID:8290626
- MYB24: acts upstream of or within, IEP PMID:16805732
- LDOX: acts upstream of or within, IEP PMID:16021335
- SK15: involved in, IMP PMID:17637677
- SK12: involved in, IMP PMID:17637677
- AT4G27870: involved in, IEP PMID:40115953
- UNE10: involved in, IEP PMID:23708772
- CUL2 (cullin 2): involved in, IMP PMID:17637677
- ADC2: acts upstream of or within, IEP PMID:12428010
- SKP1: involved in, IMP PMID:17637677
- OEP16-1: acts upstream of or within, IEP PMID:16021335
- AT4G20860: involved in, IEP PMID:18434606
- AT3G43670: involved in, IEP PMID:31862580; IBA; IEA
- TT4: acts upstream of or within, IEP PMID:16021335
- SK18: involved in, IMP PMID:17637677
- EIN2: acts upstream of or within, IMP PMID:10381874
- NDL1: acts upstream of or within, IDA PMID:31554237 | involved in, IEA
- ATMPK8: acts upstream of or within, IEP PMID:21419340
- OPCL1: involved in, IDA PMID:18267944
- VTC2: acts upstream of or within, IEP PMID:16262714
- AT1G64360: involved in, IEP PMID:27462324
- DWF4: acts upstream of or within, IMP PMID:19741050
- SK21: involved in, IMP PMID:17637677
- GLYI4: involved in, IDA PMID:31652571
- MEB1: involved in, IEP PMID:40115953
- AT2G26690: acts upstream of or within, IEP PMID:16021335
- JAZ10: acts upstream of or within, IEP PMID:17637677; IEP PMID:17675405; IMP PMID:17675405
- TPS04: acts upstream of or within, IGI with AOS PMID:18398052
- VSP1: acts upstream of or within, TAS PMID:11340179; IEP PMID:15860010
- RCA (rubisco activase): acts upstream of or within, IEP PMID:21173027
- TPS10: acts upstream of or within, IEP PMID:16021335
- CYT1 (Glucose-1-phosphate adenylyltransferase family protein): acts upstream of or within, IEP PMID:16262714
- EBP: involved in, IEP PMID:18836139
- NDL2: acts upstream of or within, IDA PMID:31554237 | involved in, IEA
- MYB3R-3: involved in, IEP PMID:16463103
- AT5G11090: involved in, IEP PMID:39489485
- 5PTASE11: acts upstream of or within, IEP PMID:15181205
- CORI3: acts upstream of or within, IEP PMID:11500565; IEP PMID:16021335; IEP PMID:9648747
- PRB1: acts upstream of or within, IEP PMID:11725949 | involved in, IEP PMID:12529537; IEP PMID:18400103
- HR4: involved in, IEP PMID:22942755
- BAT5: acts upstream of or within, IEP PMID:19542295
- CER1: involved in, IEP PMID:38456566
- AT5G36925: involved in, IEP PMID:25593351
- ABCG40: acts upstream of or within, TAS PMID:16506311
- NAC2: involved in, IEP PMID:16805732
- SEN1: acts upstream of or within, IEP PMID:16021335
- AT4G12290 (Copper amine oxidase family protein): involved in, IEA
- DREB26: acts upstream of or within, IEP PMID:21069430
- AT1G22890: involved in, IEP PMID:31001913
- LOX1: acts upstream of or within, IEP PMID:7506426 | involved in, IEP PMID:7506426
- MDHAR: acts upstream of or within, IEP PMID:16262714
- SK9: involved in, IMP PMID:17637677
- PTR3: acts upstream of or within, IEP PMID:17143616
- SK13: involved in, IMP PMID:17637677
- GSH2: acts upstream of or within, IEP PMID:16262714
- PROPEP4: acts upstream of or within, IEP PMID:16785434
- NATA1 (Acyl-CoA N-acyltransferases (NAT) superfamily protein): acts upstream of or within, IEP PMID:21917546
- SK4: involved in, IMP PMID:17637677
- SK14 (SKP1-like 14): involved in, IMP PMID:17637677
- SK11: involved in, IMP PMID:17637677
- ESP: acts upstream of or within, TAS PMID:11752388; IMP PMID:17369373
- ACBP4: involved in, IEP PMID:18836139
- TPS03: involved in, IEP PMID:12624761
- AT2G34810: acts upstream of or within, IEP PMID:16021335
- NSH3: acts upstream of or within, IEP PMID:21235647
- AT2G35490: acts upstream of or within, IMP PMID:35404409
- PEPR2: acts upstream of or within, IEP PMID:20179141 | involved in, IEA
- CuAO1: involved in, IEP PMID:23915037; IBA; IEA
- NDL3: acts upstream of or within, IDA PMID:31554237 | involved in, IEA
- AT1G12160: acts upstream of or within, IEP PMID:27621741
- IMD1 (isopropylmalate dehydrogenase 1): involved in, IEP PMID:19674406
- Rap2.6L (uncharacterized protein): acts upstream of or within, IEP PMID:21069430
- VSP2: acts upstream of or within, TAS PMID:11340179
- MYBR1: involved in, IEP PMID:23067202
- SS2: acts upstream of or within, IEP PMID:16021335
- PROPEP1: acts upstream of or within, IEP PMID:16785434
- MYC2: acts upstream of or within, IMP PMID:21242320
- YLS2: involved in, IEP PMID:19121120; IEA
- COP9: acts upstream of or within, IMP PMID:12724535
- AT4G12270: involved in, IBA; IEA
- GLIP2: acts upstream of or within, IEP PMID:19146828 | involved in, IEP PMID:19146828
- PDF1.2 (plant defensin 1.2): acts upstream of or within, IEP PMID:12805630; IEP PMID:9001391
- RAP2.6: acts upstream of or within, IEP PMID:21069430
- WRKY70: acts upstream of or within, IMP PMID:16623907 | involved in, IEP PMID:14742872
- AT2G42490: involved in, IEP PMID:23915037; IBA; IEA
- SK8: involved in, IMP PMID:17637677
- MEB2: involved in, IEP PMID:40115953
- JAZ7: acts upstream of or within, IEP PMID:17637677
- GORK: acts upstream of or within, IMP PMID:15064385
- AT5G36920: involved in, IEP PMID:31001913
- RBX1: involved in, IMP PMID:17637677
- CYP96A4: involved in, IEP PMID:38456566
- SK6 (SKP1-like 6): involved in, IMP PMID:17637677
- UPL5: involved in, IEP PMID:20409006
- WRKY4: involved in, IDA PMID:18570649
- AT3G51440 (Calcium-dependent phosphotriesterase superfamily protein): involved in, IEP PMID:19121120; IEA
- JR1: acts upstream of or within, IEP PMID:9648747
- JAZ5: acts upstream of or within, IEP PMID:17637677
- IAA7: acts upstream of or within, IEP PMID:16021335
- AT3G42830: involved in, IMP PMID:17637677
- SQE3 (squalene epoxidase 3): acts upstream of or within, IEP PMID:16021335
- SBT4.12: involved in, IEP PMID:19832941
- At1g31672: involved in, IBA; IEA
- AT1G65490: involved in, IEP PMID:31001913
- OBP2: acts upstream of or within, IEP PMID:16740150 | involved in, IEP PMID:16740150
- BT2: involved in, IEP PMID:19525324
- JAZ6: acts upstream of or within, IEP PMID:17637677
- AGP31: acts upstream of or within, IEP PMID:17885091
- PEPR1: acts upstream of or within, IEP PMID:20179141 | involved in, IEA
- TIFY7: acts upstream of or within, IEP PMID:17637677
- CUL1: acts upstream of or within, IMP PMID:15860010 | involved in, IMP PMID:17637677
- LARP1c: involved in, IMP PMID:22965746
- AT1G65500: involved in, IEP PMID:31001913
- NINJA (Putative interactor of JAZ): acts upstream of or within, IEP PMID:20360743
- ACS6: acts upstream of or within, IEP PMID:16021335
- MYC3: acts upstream of or within, IMP PMID:21321051
- AT4G12280: involved in, IEA
- FBS1: acts upstream of or within, IEP PMID:22325883
- ILL6: acts upstream of or within, IMP PMID:23943861
- MYB21: acts upstream of or within, IEP PMID:16805732
- AT1G06620: involved in, IEP PMID:37041145
- AOS: acts upstream of or within, IMP PMID:10420644
- AT1G22885: involved in, IEP PMID:31001913
- COI1: acts upstream of or within, IMP PMID:16021335 | involved in, IMP PMID:17637677
- SK3: involved in, IMP PMID:17637677
- SK20: involved in, IMP PMID:17637677
- MMP: involved in, IEP PMID:11726650
- GSH1: acts upstream of or within, IEP PMID:16262714
- VTC5: acts upstream of or within, IEP PMID:16262714
- LBD20: acts upstream of or within, IEP PMID:22786889
- FAMT: involved in, IEP PMID:16165084
- AT1G31710: involved in, IEP PMID:23915037; IEP PMID:31862580; IBA; IEA
- AO1: involved in, IEP PMID:25883242; IBA; IEA
- ORA59: acts upstream of or within, IEP PMID:18467450
- DHAR1: acts upstream of or within, IEP PMID:16262714
- SSL4: involved in, IEP PMID:19121120; IEA
- EXT4: acts upstream of or within, IEP PMID:10333585
- SK7: involved in, IMP PMID:17637677
- JAZ1: acts upstream of or within, IEP PMID:17637677
- JAR1: acts upstream of or within, IMP PMID:11607311; IMP PMID:15064385
- TAT3: acts upstream of or within, IEP PMID:9342878
- BT4 (BTB and TAZ domain protein 4): involved in, IEP PMID:15316289
- TIFY10B: acts upstream of or within, IEP PMID:17637677
- LOX3: involved in, IEP PMID:18216250
- SK16: involved in, IMP PMID:17637677
- SK10: involved in, IMP PMID:17637677
- DABB1: acts upstream of or within, IEP PMID:18674644
- AT1G12130: acts upstream of or within, IEP PMID:27621741
- EPS1: involved in, IDA PMID:19036031
- ST2A: acts upstream of or within, IEP PMID:12637544
- AT1G31690: involved in, IEP PMID:31862580; IBA; IEA

Shown not to apply (1):
- AT5G36920 : involved in, IEP PMID:25593351

Complexes and other annotated entities (84):
- SCF(COI1) ubiquitin ligase complex, variant CUL1-RBX1A-ASK10: involved in, IMP PMID:17637677
- SCF(COI1) ubiquitin ligase complex, variant CUL1-RBX1A-ASK11: involved in, IMP PMID:17637677
- SCF(COI1) ubiquitin ligase complex, variant CUL1-RBX1A-ASK12: involved in, IMP PMID:17637677
- SCF(COI1) ubiquitin ligase complex, variant CUL1-RBX1A-ASK13: involved in, IMP PMID:17637677
- SCF(COI1) ubiquitin ligase complex, variant CUL1-RBX1A-ASK14: involved in, IMP PMID:17637677
- SCF(COI1) ubiquitin ligase complex, variant CUL1-RBX1A-ASK15: involved in, IMP PMID:17637677
- SCF(COI1) ubiquitin ligase complex, variant CUL1-RBX1A-ASK16: involved in, IMP PMID:17637677
- SCF(COI1) ubiquitin ligase complex, variant CUL1-RBX1A-ASK17: involved in, IMP PMID:17637677
- SCF(COI1) ubiquitin ligase complex, variant CUL1-RBX1A-ASK18: involved in, IMP PMID:17637677
- SCF(COI1) ubiquitin ligase complex, variant CUL1-RBX1A-ASK19: involved in, IMP PMID:17637677
- SCF(COI1) ubiquitin ligase complex, variant CUL1-RBX1A-ASK20: involved in, IMP PMID:17637677
- SCF(COI1) ubiquitin ligase complex, variant CUL1-RBX1A-ASK21: involved in, IMP PMID:17637677
- SCF(COI1) ubiquitin ligase complex, variant CUL1-RBX1A-ASK3: involved in, IMP PMID:17637677
- SCF(COI1) ubiquitin ligase complex, variant CUL1-RBX1A-ASK4: involved in, IMP PMID:17637677
- SCF(COI1) ubiquitin ligase complex, variant CUL1-RBX1A-ASK5: involved in, IMP PMID:17637677
- SCF(COI1) ubiquitin ligase complex, variant CUL1-RBX1A-ASK6: involved in, IMP PMID:17637677
- SCF(COI1) ubiquitin ligase complex, variant CUL1-RBX1A-ASK7: involved in, IMP PMID:17637677
- SCF(COI1) ubiquitin ligase complex, variant CUL1-RBX1A-ASK8: involved in, IMP PMID:17637677
- SCF(COI1) ubiquitin ligase complex, variant CUL1-RBX1A-ASK9: involved in, IMP PMID:17637677
- SCF(COI1) ubiquitin ligase complex, variant CUL1-RBX1A-SKP1A: involved in, IMP PMID:17637677
- SCF(COI1) ubiquitin ligase complex, variant CUL1-RBX1A-SKP1B: involved in, IMP PMID:17637677
- SCF(COI1) ubiquitin ligase complex, variant CUL1-RBX1B-ASK10: involved in, IMP PMID:17637677
- SCF(COI1) ubiquitin ligase complex, variant CUL1-RBX1B-ASK11: involved in, IMP PMID:17637677
- SCF(COI1) ubiquitin ligase complex, variant CUL1-RBX1B-ASK12: involved in, IMP PMID:17637677
- SCF(COI1) ubiquitin ligase complex, variant CUL1-RBX1B-ASK13: involved in, IMP PMID:17637677
- SCF(COI1) ubiquitin ligase complex, variant CUL1-RBX1B-ASK14: involved in, IMP PMID:17637677
- SCF(COI1) ubiquitin ligase complex, variant CUL1-RBX1B-ASK15: involved in, IMP PMID:17637677
- SCF(COI1) ubiquitin ligase complex, variant CUL1-RBX1B-ASK16: involved in, IMP PMID:17637677
- SCF(COI1) ubiquitin ligase complex, variant CUL1-RBX1B-ASK17: involved in, IMP PMID:17637677
- SCF(COI1) ubiquitin ligase complex, variant CUL1-RBX1B-ASK18: involved in, IMP PMID:17637677
- SCF(COI1) ubiquitin ligase complex, variant CUL1-RBX1B-ASK19: involved in, IMP PMID:17637677
- SCF(COI1) ubiquitin ligase complex, variant CUL1-RBX1B-ASK20: involved in, IMP PMID:17637677
- SCF(COI1) ubiquitin ligase complex, variant CUL1-RBX1B-ASK21: involved in, IMP PMID:17637677
- SCF(COI1) ubiquitin ligase complex, variant CUL1-RBX1B-ASK3: involved in, IMP PMID:17637677
- SCF(COI1) ubiquitin ligase complex, variant CUL1-RBX1B-ASK4: involved in, IMP PMID:17637677
- SCF(COI1) ubiquitin ligase complex, variant CUL1-RBX1B-ASK5: involved in, IMP PMID:17637677
- SCF(COI1) ubiquitin ligase complex, variant CUL1-RBX1B-ASK6: involved in, IMP PMID:17637677
- SCF(COI1) ubiquitin ligase complex, variant CUL1-RBX1B-ASK7: involved in, IMP PMID:17637677
- SCF(COI1) ubiquitin ligase complex, variant CUL1-RBX1B-ASK8: involved in, IMP PMID:17637677
- SCF(COI1) ubiquitin ligase complex, variant CUL1-RBX1B-ASK9: involved in, IMP PMID:17637677
- SCF(COI1) ubiquitin ligase complex, variant CUL1-RBX1B-SKP1A: involved in, IMP PMID:17637677
- SCF(COI1) ubiquitin ligase complex, variant CUL1-RBX1B-SKP1B: involved in, IMP PMID:17637677
- SCF(COI1) ubiquitin ligase complex, variant CUL2-RBX1A-ASK10: involved in, IMP PMID:17637677
- SCF(COI1) ubiquitin ligase complex, variant CUL2-RBX1A-ASK11: involved in, IMP PMID:17637677
- SCF(COI1) ubiquitin ligase complex, variant CUL2-RBX1A-ASK12: involved in, IMP PMID:17637677
- SCF(COI1) ubiquitin ligase complex, variant CUL2-RBX1A-ASK13: involved in, IMP PMID:17637677
- SCF(COI1) ubiquitin ligase complex, variant CUL2-RBX1A-ASK14: involved in, IMP PMID:17637677
- SCF(COI1) ubiquitin ligase complex, variant CUL2-RBX1A-ASK15: involved in, IMP PMID:17637677
- SCF(COI1) ubiquitin ligase complex, variant CUL2-RBX1A-ASK16: involved in, IMP PMID:17637677
- SCF(COI1) ubiquitin ligase complex, variant CUL2-RBX1A-ASK17: involved in, IMP PMID:17637677
- SCF(COI1) ubiquitin ligase complex, variant CUL2-RBX1A-ASK18: involved in, IMP PMID:17637677
- SCF(COI1) ubiquitin ligase complex, variant CUL2-RBX1A-ASK19: involved in, IMP PMID:17637677
- SCF(COI1) ubiquitin ligase complex, variant CUL2-RBX1A-ASK20: involved in, IMP PMID:17637677
- SCF(COI1) ubiquitin ligase complex, variant CUL2-RBX1A-ASK21: involved in, IMP PMID:17637677
- SCF(COI1) ubiquitin ligase complex, variant CUL2-RBX1A-ASK3: involved in, IMP PMID:17637677
- SCF(COI1) ubiquitin ligase complex, variant CUL2-RBX1A-ASK4: involved in, IMP PMID:17637677
- SCF(COI1) ubiquitin ligase complex, variant CUL2-RBX1A-ASK5: involved in, IMP PMID:17637677
- SCF(COI1) ubiquitin ligase complex, variant CUL2-RBX1A-ASK6: involved in, IMP PMID:17637677
- SCF(COI1) ubiquitin ligase complex, variant CUL2-RBX1A-ASK7: involved in, IMP PMID:17637677
- SCF(COI1) ubiquitin ligase complex, variant CUL2-RBX1A-ASK8: involved in, IMP PMID:17637677
- SCF(COI1) ubiquitin ligase complex, variant CUL2-RBX1A-ASK9: involved in, IMP PMID:17637677
- SCF(COI1) ubiquitin ligase complex, variant CUL2-RBX1A-SKP1A: involved in, IMP PMID:17637677
- SCF(COI1) ubiquitin ligase complex, variant CUL2-RBX1A-SKP1B: involved in, IMP PMID:17637677
- SCF(COI1) ubiquitin ligase complex, variant CUL2-RBX1B-ASK10: involved in, IMP PMID:17637677
- SCF(COI1) ubiquitin ligase complex, variant CUL2-RBX1B-ASK11: involved in, IMP PMID:17637677
- SCF(COI1) ubiquitin ligase complex, variant CUL2-RBX1B-ASK12: involved in, IMP PMID:17637677
- SCF(COI1) ubiquitin ligase complex, variant CUL2-RBX1B-ASK13: involved in, IMP PMID:17637677
- SCF(COI1) ubiquitin ligase complex, variant CUL2-RBX1B-ASK14: involved in, IMP PMID:17637677
- SCF(COI1) ubiquitin ligase complex, variant CUL2-RBX1B-ASK15: involved in, IMP PMID:17637677
- SCF(COI1) ubiquitin ligase complex, variant CUL2-RBX1B-ASK16: involved in, IMP PMID:17637677
- SCF(COI1) ubiquitin ligase complex, variant CUL2-RBX1B-ASK17: involved in, IMP PMID:17637677
- SCF(COI1) ubiquitin ligase complex, variant CUL2-RBX1B-ASK18: involved in, IMP PMID:17637677
- SCF(COI1) ubiquitin ligase complex, variant CUL2-RBX1B-ASK19: involved in, IMP PMID:17637677
- SCF(COI1) ubiquitin ligase complex, variant CUL2-RBX1B-ASK20: involved in, IMP PMID:17637677
- SCF(COI1) ubiquitin ligase complex, variant CUL2-RBX1B-ASK21: involved in, IMP PMID:17637677
- SCF(COI1) ubiquitin ligase complex, variant CUL2-RBX1B-ASK3: involved in, IMP PMID:17637677
- SCF(COI1) ubiquitin ligase complex, variant CUL2-RBX1B-ASK4: involved in, IMP PMID:17637677
- SCF(COI1) ubiquitin ligase complex, variant CUL2-RBX1B-ASK5: involved in, IMP PMID:17637677
- SCF(COI1) ubiquitin ligase complex, variant CUL2-RBX1B-ASK6: involved in, IMP PMID:17637677
- SCF(COI1) ubiquitin ligase complex, variant CUL2-RBX1B-ASK7: involved in, IMP PMID:17637677
- SCF(COI1) ubiquitin ligase complex, variant CUL2-RBX1B-ASK8: involved in, IMP PMID:17637677
- SCF(COI1) ubiquitin ligase complex, variant CUL2-RBX1B-ASK9: involved in, IMP PMID:17637677
- SCF(COI1) ubiquitin ligase complex, variant CUL2-RBX1B-SKP1A: involved in, IMP PMID:17637677
- SCF(COI1) ubiquitin ligase complex, variant CUL2-RBX1B-SKP1B: involved in, IMP PMID:17637677

Further genes annotated to more specific terms (63):
- AGB1 (GTP binding protein beta 1)
- AOC1 (allene oxide cyclase 1)
- AOC2 (allene oxide cyclase 2)
- AOC3 (allene oxide cyclase 3)
- AOC4 (allene oxide cyclase 4)
- AP4.3A (protein kinase family protein)
- AT2G39260 (regulator of nonsense transcripts UPF2)
- AT3G14395 (uncharacterized protein)
- AT3G15356 (Legume lectin family protein)
- AT3G22275 (jasmonate ZIM-domain protein)
- AT5G59140 (BTB/POZ domain-containing protein)
- BOP1 (Ankyrin repeat family protein / BTB/POZ domain-containing protein)
- BOP2 (Ankyrin repeat family protein / BTB/POZ domain-containing protein)
- CPR5 (CPR5 protein)
- DGD1 (UDP-Glycosyltransferase superfamily protein)
- EER4 (Transcription initiation factor TFIID subunit A)
- EGL3 (basic helix-loop-helix (bHLH) DNA-binding superfamily protein)
- ERF-1 (ethylene responsive element binding factor 1)
- ERF1 (ethylene response factor 1)
- ERF2 (ethylene responsive element binding factor 2)
- ERF4 (ethylene responsive element binding factor 4)
- ERF8 (ethylene response factor 8)
- GL3 (basic helix-loop-helix (bHLH) DNA-binding superfamily protein)
- GLR3.3 (glutamate receptor 3.3)
- GLR3.6 (glutamate receptor 3.6)
- GRI (Stigma-specific Stig1 family protein)
- GRX480 (Thioredoxin superfamily protein)
- JAZ3 (jasmonate-zim-domain protein 3)
- JAZ4 (jasmonate-zim-domain protein 4)
- JMT (jasmonic acid carboxyl methyltransferase)
- LBA1 (RNA helicase)
- LIF2 (RNA-binding (RRM/RBD/RNP motifs) family protein)
- MKK3 (mitogen-activated protein kinase kinase 3)
- MPK4 (MAP kinase 4)
- MPK6 (MAP kinase 6)
- MYB0 (myb domain protein 0)
- MYB29 (myb domain protein 29)
- MYB57 (myb domain protein 57)
- NAC3 (NAC domain containing protein 3)
- OCP3 (overexpressor of cationic peroxidase 3)
- PAP1
- PFT1 (phytochrome and flowering time regulatory protein (PFT1))
- PHYB (phytochrome B)
- PP2-A5 (phloem protein 2 A5)
- PYL6 (PYR1-like 6)
- RCD1 (WWE protein-protein interaction domain protein family)
- RCF3 (RNA-binding KH domain-containing protein)
- RGLG3 (Copine (Calcium-dependent phospholipid-binding protein) family)
- RGLG4 (Ca(2)-dependent phospholipid-binding protein (Copine) family)
- RGS1 (REGULATOR OF G-PROTEIN SIGNALING 1)
- SGT1B (phosphatase-like protein)
- SOT16 (sulfotransferase 16)
- TBL37 (TRICHOME BIREFRINGENCE-LIKE 37)
- TPL (Transducin family protein / WD-40 repeat family protein)
- TPR1
- TT8 (basic helix-loop-helix (bHLH) DNA-binding superfamily protein)
- UBP12 (ubiquitin-specific protease 12)
- UBP13 (ubiquitin-specific protease 13)
- UF3GT (UDP-glucose:flavonoid 3-o-glucosyltransferase)
- UPF3 (Smg-4/UPF3 family protein)
- WRKY50 (WRKY DNA-binding protein 50)
- WRKY51 (WRKY DNA-binding protein 51)
- WRKY59 (WRKY DNA-binding protein 59)
